Organism: Xenopus laevis
Source: Gene Ontology annotations
Aspect: cellular component
Evidence codes: IEA electronic annotation

Genes annotated directly (2):
- chtf18.L: part of, IEA
- rfc1.L: part of, IEA

GO term: DNA replication factor C complex
A complex that loads the DNA polymerase processivity factor proliferating cell nuclear antigen (PCNA) onto DNA, thereby permitting processive DNA synthesis catalyzed by DNA polymerase. In eukaryotes the complex consists of five polypeptides.
Identifier: GO:0005663
Synonyms: activator 1 complex; RFC complex
Parent terms: is a protein-containing complex; part of replication fork
